# Perifolliculitis

Organism: Homo sapiens
Source: Human Phenotype Ontology gene annotations

Inflammation surrounding hair follicles.

Genes with this phenotype in their diseases (2):
- PSENEN (presenilin enhancer, gamma-secretase subunit): acne inversa, familial, 2 (OMIM:613736)
- PSEN1 (presenilin 1): acne inversa, familial, 3 (OMIM:613737)

Identifier: HP:0012322
Synonyms: Perifollicular inflammation
Parent terms: is a Inflammatory abnormality of the skin
